# NCI-H596

Organism: Homo sapiens
Source: Harmonizome dataset GDSC Cell Line Gene Expression Profiles
Set type: cell line
Association: gene-cell line associations by differential expression of gene across cell lines
Measurement: gene expression by microarray

Human lung adenosquamous carcinoma cell line; derived in 1983 from a tumor mass in the chest wall of a patient with adenosquamous carcinoma of the lung. (BRENDA Tissue and Enzyme Source Ontology, BTO_0002209)

High expression (92):
- SEMG1 (semenogelin 1)
- SNX13 (sorting nexin 13)
- H2AZ2 (H2A.Z variant histone 2)
- PSMA2 (proteasome 20S subunit alpha 2)
- BTN3A3 (butyrophilin subfamily 3 member A3)
- WDR76 (WD repeat domain 76)
- INPP1 (inositol polyphosphate-1-phosphatase)
- SDHAP1 (SDHA pseudogene 1)
- SLC12A3 (solute carrier family 12 member 3)
- DPY19L1 (dpy-19 like C-mannosyltransferase 1)
- ANP32CP (acidic nuclear phosphoprotein 32 family member C, pseudogene)
- SDHA (succinate dehydrogenase complex flavoprotein subunit A)
- PPM1E (protein phosphatase, Mg2+/Mn2+ dependent 1E)
- ANKMY2 (ankyrin repeat and MYND domain containing 2)
- RAC1 (Rac family small GTPase 1)
- HIBADH (3-hydroxyisobutyrate dehydrogenase)
- PSME2 (proteasome activator subunit 2)
- POU4F3 (POU class 4 homeobox 3)
- RPA3 (replication protein A3)
- IDO1 (indoleamine 2,3-dioxygenase 1)
- MMUT (methylmalonyl-CoA mutase)
- C1GALT1 (core 1 synthase, glycoprotein-N-acetylgalactosamine 3-beta-galactosyltransferase 1)
- RNF114 (ring finger protein 114)
- P2RY1 (purinergic receptor P2Y1)
- POSTN (periostin)
- HSPB3 (heat shock protein family B (small) member 3)
- PSMB8 (proteasome 20S subunit beta 8)
- NCK1 (NCK adaptor protein 1)
- UQCRQ (ubiquinol-cytochrome c reductase complex III subunit VII)
- CP (ceruloplasmin)
- PDCD6 (programmed cell death 6)
- BLVRA (biliverdin reductase A)
- MRPS22 (mitochondrial ribosomal protein S22)
- CD1D (CD1d molecule)
- CD14 (CD14 molecule)
- RARRES1 (retinoic acid receptor responder 1)
- APOL1 (apolipoprotein L1)
- SLC25A28 (solute carrier family 25 member 28)
- MEPE (matrix extracellular phosphoglycoprotein)
- CARMIL1 (capping protein regulator and myosin 1 linker 1)
- XDH (xanthine dehydrogenase)
- PIK3R4 (phosphoinositide-3-kinase regulatory subunit 4)
- PRDM9 (PR/SET domain 9)
- ARSF (arylsulfatase F)
- PSMB10 (proteasome 20S subunit beta 10)
- RUNDC3B (RUN domain containing 3B)
- MR1 (major histocompatibility complex, class I-related)
- TLR3 (toll like receptor 3)
- DAP (death associated protein)
- PSMB9 (proteasome 20S subunit beta 9)
- HUS1 (HUS1 checkpoint clamp component)
- EIF2AK1 (eukaryotic translation initiation factor 2 alpha kinase 1)
- AQP3 (aquaporin 3 (Gill blood group))
- GFOD1 (Gfo/Idh/MocA-like oxidoreductase domain containing 1)
- BRIX1 (biogenesis of ribosomes BRX1)
- ABCC1 (ATP binding cassette subfamily C member 1 (ABCC1 blood group))
- ID1 (inhibitor of DNA binding 1)
- SLC35A5 (solute carrier family 35 member A5)
- NIPBL (NIPBL cohesin loading factor)
- SEMA3F (semaphorin 3F)
- BLCAP (BLCAP apoptosis inducing factor)
- ALDH3A2 (aldehyde dehydrogenase 3 family member A2)
- STARD5 (StAR related lipid transfer domain containing 5)
- CRYGB (crystallin gamma B)
- CSNK2B (casein kinase 2 beta)
- CROT (carnitine O-octanoyltransferase)
- ZNF80 (zinc finger protein 80)
- LAP3 (leucine aminopeptidase 3)
- SH3GLB1 (SH3 domain containing GRB2 like, endophilin B1)
- ADAM10 (ADAM metallopeptidase domain 10)
- LNPEP (leucyl and cystinyl aminopeptidase)
- HIGD1B (HIG1 hypoxia inducible domain family member 1B)
- SEPTIN7 (septin 7)
- ANKS1B (ankyrin repeat and sterile alpha motif domain containing 1B)
- FGF12 (fibroblast growth factor 12)
- ABCG2 (ATP binding cassette subfamily G member 2 (JR blood group))
- PPY (pancreatic polypeptide)
- TAS2R9 (taste 2 receptor member 9)
- BMPER (BMP binding endothelial regulator)
- GPER1 (G protein-coupled estrogen receptor 1)
- RAB8B (RAB8B, member RAS oncogene family)
- PLA2G2A (phospholipase A2 group IIA)
- PCDHB6 (protocadherin beta 6)
- CFB (complement factor B)
- TMEM14A (transmembrane protein 14A)
- FKBP14 (FKBP prolyl isomerase 14)
- TNFSF10 (TNF superfamily member 10)
- PI3 (peptidase inhibitor 3)
- MXRA5 (matrix remodeling associated 5)
- ZNF552 (zinc finger protein 552)
- TMEM106B (transmembrane protein 106B)
- ALDH3A1 (aldehyde dehydrogenase 3 family member A1)

Low expression (151):
GSK3A, PRDM4, PLK3, BRAP, DDX54, KRAS, BRF1, EZH1, SBNO1, BMI1, IFT88, CASC3, CEP164, UTP18, RABGEF1, DDX6, ZNF197, TBC1D5, ANKRD28, R3HCC1, MTA1, ZBTB39, CHMP7, SMPD2, TNFRSF8,
TRIM33, CSNK2A2, B4GALT3, SPAM1, MARS1, FZD3, CEP290, MBTD1, CBFB, POLI, CYP2D6, MTHFD2L, HOXC8, STAT5B, CAMSAP1, KAT7, CCDC59, CARM1, GPSM3, ZNF623, DENR, KIR3DX1, BMP5, LEFTY1, PDPN,
PIGN, PATZ1, SNX11, SMYD5, TRRAP, CSF2RB, RNMT, RSAD1, MED1, ZSWIM8, PTPRA, ZNF223, MRTFA, SPDEF, TBPL1, RPL23, RUNX1T1, MED13L, ACLY, HIP1R, DCAF4, PES1, NEK3, RNF122, BCL2A1,
PLCD1, TEX10, STMN3, EPC1, FGF6, R3HDM2, NOC4L, ADAP2, ZMYM5, WIPF1, PCBP2, GCN1, HTR2A, RPS12, OLAH, LSM14A, FCER1G, SP4, SLC25A30, LPIN1, ITGA2B, ARID3A, NARS1, PUS7, RPL10L,
SHMT2, EP400, OR7E37P, HNF1B, ZNF248, CECR7, TNKS, TBC1D17, CPS1, ORC5, PLEK, NLE1, RHOT1, WDR62, CRNKL1, MVK, CLDN15, SYMPK, GNB2, ORAI2, RXYLT1, RPL27, WDR43, WDR19, RPL17,
ANKZF1, RPL32, BRD1, AKAP9, SFI1, PAPOLG, LONRF1, HOXC5, TAF6, PTPN11, BHMT, MVB12B, ULK1, DLG4, SGPL1, SNTB1, ATP8A2, CTNNB1, CADPS, RPL14, COXFA4L2, PEX1, GNAI3, DHX30, MAL,
COL2A1
